Organism: Saccharomyces cerevisiae S288C
Source: Gene Ontology annotations
Aspect: cellular component
Evidence codes: IBA biological aspect of ancestor; IDA direct assay; IEA electronic annotation

Genes annotated directly (14):
- NUP100 (FG-nucleoporin NUP100): part of, IDA PMID:18046406; IEA
- NUP60 (FG-nucleoporin NUP60): part of, IDA PMID:18046406
- NUP145 (nucleocytoplasmic transporter NUP145): part of, IDA PMID:18046406; IEA
- NUP1 (FG-nucleoporin NUP1): part of, IDA PMID:18046406
- NUP49 (FG-nucleoporin NUP49): part of, IDA PMID:18046406; IDA PMID:24574455; IDA PMID:9813081; IEA
- NUP57 (FG-nucleoporin NUP57): part of, IDA PMID:18046406; IDA PMID:24574455; IDA PMID:9813081; IBA; 1 more
- NUP42 (FG-nucleoporin NUP42): part of, IDA PMID:18046406
- NTF2 (Ran GTPase-binding protein NTF2): part of, IBA
- NUP116 (FG-nucleoporin NUP116): part of, IDA PMID:18046406; IEA
- NSP1 (FG-nucleoporin NSP1): part of, IDA PMID:18046406; IDA PMID:24574455; IDA PMID:9813081; IBA
- NUP159 (FG-nucleoporin NUP159): part of, IDA PMID:18046406
- ASM4 (FG-nucleoporin ASM4): part of, IDA PMID:18046406; IBA; IEA
- NUP53 (FG-nucleoporin NUP53): part of, IDA PMID:18046406; IBA; IEA
- MTR2 (Mtr2p): part of, IBA

GO term: nuclear pore central transport channel
The central substructure of the nuclear pore complex (NPC), through which nucleocytoplasmic transport of RNAs, proteins and small molecules occurs. The central transport channel is filled with FG-nucleoporins, which form a selective barrier and provide a series of binding sites for transporter proteins. Characterized S. cerevisiae FG-nucleoporins include Nup159p, Nup145Np, Nup116p, Nup100p, Nsp1p, Nup57p, Nup49p, Nup42p, Nup53p, Nup59p/Asm4p, Nup60p and Nup1. Characterized vertebrate FG-nucleoporins include Nup214, Nup98, Nup62, Nup54, Nup58/45, NLP1, and Nup153.
Identifier: GO:0044613
Synonyms: nuclear pore central channel; nuclear pore central plug; nuclear pore transport channel
Parent terms: is a nuclear protein-containing complex; part of nuclear pore
